LRRK2 (leucine rich repeat kinase 2)
Homo sapiens, KEA3, Cheng.PPI library

Content: binding partners compiled by Cheng and colleagues

Interacting proteins (6):
- STUB1 (STIP1 homology and U-box containing protein 1)
- LRP6 (LDL receptor related protein 6)
- SNCA (synuclein alpha)
- HSP90AA1 (heat shock protein 90 alpha family class A member 1)
- FZD5 (frizzled class receptor 5)
- PRKN (parkin RBR E3 ubiquitin protein ligase)
